Organism: Homo sapiens
Source: Rat Genome Database Pathway Ontology annotations
Evidence codes: IDA direct assay; ISO sequence orthology; TAS traceable author statement

Genes annotated directly (17):
- ADCY5 (adenylate cyclase 5): TAS PMID:26468202
- ARRB1 (arrestin beta 1): TAS PMID:21303898
- ARRB2 (arrestin beta 2): TAS PMID:21303898
- DRD2 (dopamine receptor D2): TAS PMID:21303898
- DRD3 (dopamine receptor D3): TAS PMID:21303898
- DRD4 (dopamine receptor D4): TAS PMID:21303898
- GNAI2 (G protein subunit alpha i2): IDA PMID:24831693
- GNAO1 (G protein subunit alpha o1): IDA PMID:24831693
- GRK2 (G protein-coupled receptor kinase 2): TAS PMID:21303898; ISO PMID:23940634
- GRK3 (G protein-coupled receptor kinase 3): TAS PMID:21303898
- GRK5 (G protein-coupled receptor kinase 5): TAS PMID:21303898
- GRK6 (G protein-coupled receptor kinase 6): TAS PMID:21303898
- RGS2 (regulator of G protein signaling 2): TAS PMID:21303898
- RGS4 (regulator of G protein signaling 4): TAS PMID:21303898
- RGS7 (regulator of G protein signaling 7): TAS PMID:21303898
- RGS7BP (regulator of G protein signaling 7 binding protein): TAS PMID:21303898
- RGS9 (regulator of G protein signaling 9): TAS PMID:21303898

Pathway: dopamine signaling pathway via D2 family of receptors
Dopamine signaling via D2-like family of receptors engages the Galphai family of G proteins leading to inhibition of adenylyl cyclases and reduction of intracellular cAMP. Dopamine receptors 2, 3 and 4 belong to this family.
Identifier: PW:0000852
Parent terms: is a dopamine signaling pathway
